Organism: Mus musculus
Source: Rat Genome Database disease ontology annotations
Evidence codes: IAGP association of genotype and phenotype; IEP expression pattern; ISO sequence orthology

Genes annotated directly (40):
- Rps6kb1 (ribosomal protein S6 kinase B1): ISO PMID:16221708
- Serping1 (serine (or cysteine) peptidase inhibitor, clade G, member 1): disease progression, ISO PMID:24494798
- Dnajb11 (DnaJ heat shock protein family (Hsp40) member B11): ISO from ClinVar PMID:25741868
- Spp1 (secreted phosphoprotein 1): ISO PMID:20926632
- Anks6 (ankyrin repeat and sterile alpha motif domain containing 6): ISO from CTD PMID:12089381
- Pitx2 (paired-like homeodomain transcription factor 2): ISO PMID:20926632
- Pkd1 (polycystin 1, transient receptor potential channel interacting): ISO from ClinVar PMID:10200984; ISO from ClinVar PMID:10854095; ISO from ClinVar PMID:10987650; 3 more | severity, IAGP PMID:23064367
- Mtor (mechanistic target of rapamycin kinase): ISO PMID:23195001
- Lrp2 (low density lipoprotein receptor-related protein 2): ISO PMID:11841627
- Gpbar1 (G protein-coupled bile acid receptor 1): ISO PMID:28543567
- Itga8 (integrin alpha 8): ISO PMID:18277079
- Nphp3 (nephronophthisis 3 (adolescent)): IAGP from MouseDO
- Pkhd1: ISO from ClinVar
- Alg9 (ALG9 alpha-1,2-mannosyltransferase): ISO from ClinVar PMID:25741868
- Il1rn (interleukin 1 receptor antagonist): ISO PMID:9090470
- Mmp1b (matrix metallopeptidase 1b (interstitial collagenase)): ISO PMID:10644865
- Cd14 (CD14 antigen): disease progression, ISO PMID:20555320
- Mmp9 (matrix metallopeptidase 9): ISO PMID:10644865
- C9 (complement component 9): disease progression, ISO PMID:24494798
- Angpt2 (angiopoietin 2): ISO PMID:16628643
- Havcr1 (hepatitis A virus cellular receptor 1): IEP PMID:12388382
- Cdkn1a (cyclin dependent kinase inhibitor 1A): ISO PMID:17714589
- Stat6 (signal transducer and activator of transcription 6): ISO PMID:16399078
- Dkk3 (dickkopf WNT signaling pathway inhibitor 3): ISO from ClinVar
- Fos (Fos proto-oncogene, AP-1 transcription factor subunit): ISO PMID:16049073
- Lrp6 (low density lipoprotein receptor-related protein 6): ISO from ClinVar PMID:25741868
- Cfb (complement factor B): disease progression, ISO PMID:24494798
- Slc34a1 (solute carrier family 34 (sodium phosphate), member 1): disease progression, ISO PMID:11004225
- Pparg (peroxisome proliferator activated receptor gamma): ISO from CTD PMID:20210794
- Ganab (alpha glucosidase 2 alpha neutral subunit): ISO from CTD; ISO from ClinVar
- Mmp1a (matrix metallopeptidase 1a (interstitial collagenase)): ISO PMID:10644865
- Lrp5 (low density lipoprotein receptor-related protein 5): susceptibility, IAGP PMID:25920554
- Pkd2 (polycystin 2, transient receptor potential cation channel): IAGP from MouseDO; ISO from ClinVar PMID:10369752; ISO from ClinVar PMID:10405208; 3 more | onset, ISO PMID:22863349
- Lcn2 (lipocalin 2): ISO PMID:22258321 | disease progression, ISO PMID:20921623
- Ift140 (intraflagellar transport 140): ISO from ClinVar PMID:22282595
- Edn1 (endothelin 1): ISO PMID:12629276
- Onecut2 (one cut domain, family member 2): ISO from ClinVar
- Myc (Myc proto-oncogene, bHLH transcription factor): IAGP from MouseDO; IEP PMID:18356167; ISO from CTD PMID:25877301
- Brd4 (bromodomain containing 4): ISO from CTD PMID:25877301
- Bicc1 (BicC family RNA binding protein 1): IAGP from MouseDO

Further genes annotated to more specific terms (2):
Alg5, Nek8

Disease: autosomal dominant polycystic kidney disease
A polycystic kidney disease characterized by the presence of multiple cysts located in the kidney resulting from ciliopathy that disrupts the function of primary cilium, inherited in an autosomal dominant fashion.
Identifier: DOID:898
Synonyms: ADPKD; adult polycystic kidney disease; congenital biliary ectasias
Parent terms: is a autosomal dominant disease; is a polycystic kidney disease
Child terms with annotated genes: polycystic kidney disease 8 (1); polycystic kidney disease 6 (1); polycystic kidney disease 7 (1); polycystic kidney disease 1 (2); polycystic kidney disease 2 (2); polycystic kidney disease 3 (3); polycystic kidney disease 9 (1)
